dilated rete testis
Mus musculus, Mouse Genome Informatics, Mammalian Phenotype annotations of single-gene genotypes

an expansion in the volume or area of the network of canals located at the termination of the straight tubules in the mediastinum testis, usually with an increase in contained fluid

Identifier: MP:0006423
Synonyms: dilated retia testes; rete testis dilation
Parent terms: is a abnormal rete testis morphology

Genes whose perturbation gives this phenotype (6):
- Esr1 (estrogen receptor 1 (alpha)): Esr1<tm1Ksk>/Esr1<tm1Ksk> PMID:8895349; Esr1<tm1Ksk>/Esr1<tm1Ksk> PMID:11698654
- Aqp1 (aquaporin 1): Aqp1<tm1Ask>/Aqp1<tm1Ask> PMID:11698654
- Ca2 (carbonic anhydrase 2): Car2<n>/Car2<n> PMID:11698654
- E2f5 (E2F transcription factor 5): E2f5<tm1Dli>/E2f5<tm1Dli> PMID:26825228
- Lgr4 (leucine-rich repeat-containing G protein-coupled receptor 4): Lgr4<Gt(pU-21)1Kymm>/Lgr4<Gt(pU-21)1Kymm> PMID:17079737
- Slc9a3 (solute carrier family 9 (sodium/hydrogen exchanger), member 3): Slc9a3<tm1Ges>/Slc9a3<tm1Ges> PMID:11698654
